# Zearalanone

Organism: Homo sapiens
Source: DSigDB
Evidence: PubChem bioassay activity

Targets (4):
- HSP90AA1 (heat shock protein 90 alpha family class A member 1): IC50 2.1976 uM
- KCNJ1 (potassium inwardly rectifying channel subfamily J member 1)
- TDP1 (tyrosyl-DNA phosphodiesterase 1): Potency 18.3564 uM
- GSK3A (glycogen synthase kinase 3 alpha): AC50_uM 28.26 uM
